Organism: Caenorhabditis elegans
Source: WormEnrichr library Anatomy AutoRIF Predicted zscore
Set type: genes predicted for the term from their co-expression with genes already linked to it

Genes (200):
meg-2, unc-71, egl-27, rbr-2, ulp-2, mel-11, sur-2, nfi-1, rin-1, mes-1, sqv-5, gei-6, W05H9.2, smc-3, tlk-1, cam-1, C50E3.5, csk-1, ten-1, isw-1, mex-5, emb-5, daf-1, znf-236, mes-4,
mel-28, swsn-7, mip-2, dog-1, gid-1, tim-1, trcs-2, citk-2, ZK688.5, citk-1, pig-1, Y48G1C.8, tra-2, lex-1, cip-2A, K10C3.4, W09G3.6, mtm-3, F33H2.2, csb-1, ubr-5, bltp-2, spn-4, jmjd-2, C33A11.2,
hmp-2, sop-3, ani-1, zyg-11, plk-1, lsy-12, ppm-1.D, cbp-1, attf-3, gex-2, dip-2, rig-4, C50F2.2, tres-1, maco-1, rsa-2, gldi-3, chd-7, unc-40, icp-1, xpo-1, pqn-87, num-1, tol-1, sel-5,
ama-1, Y119C1A.1, F46B6.5, apr-1, pqn-65, dpy-28, top-2, sin-3, let-711, snrp-200, pqn-20, wdr-20, mcm-2, him-1, cdc-25.2, tbc-20, pole-1, vab-1, viln-1, pqn-15, Y50D4C.6, pis-1, clk-2, npp-3, gon-14,
lag-1, ztf-8, B0511.12, ZK524.4, zfp-1, pqe-1, rme-6, dcap-2, mab-20, unc-34, Y79H2A.3, cnk-1, ari-1.4, smc-4, gon-4, spat-3, sam-10, srgp-1, npp-10, rict-1, F56C9.10, gex-3, C32D5.10, wnk-1, ztf-18,
K09E3.7, mask-1, mcd-1, pcaf-1, F12F6.1, puf-6, npp-7, src-1, npp-8, ssl-1, scc-3, pqn-59, Y77E11A.7, lat-1, grld-1, wapl-1, hsr-9, nhr-20, R05H10.3, ing-3, hmp-1, M01B12.4, prp-8, fzr-1, F54A3.6,
picc-1, trr-1, tag-266, supr-1, let-526, F41H10.3, Y50D7A.8, meg-1, gsox-1, let-418, lin-36, athp-2, gls-1, mep-1, gld-3, D1044.6, set-14, brf-1, F23D12.2, let-765, tsct-2, coh-1, lem-4, cdh-4, trpp-9,
tmem-131, par-3, sup-17, ints-2, mbk-2, C50B6.3, T11G6.5, ccr-4, C06A5.3, ttc-17, sumv-1, cnt-2, F26G1.1, phf-10, noca-1, orc-1, apc-17, hrpu-1, F31A3.5, set-16, mig-38, tam-1, kin-4, cfp-1, mrck-1

Set: gonad
